Organism: Mus musculus
Source: miEAA, GO Annotations indirect mature

microRNAs (2):
mmu-miR-124-3p, mmu-miR-375-3p

microRNA set: cytosolic aryl hydrocarbon receptor complex (GO:0034752)
